Organism: Schizosaccharomyces pombe
Source: PomBase single-locus phenotype annotations

Genes whose perturbation gives this phenotype (3):
- cho1 (phosphatidyl-N-dimethylethanolamine N-methyltransferase): cho1-45 (unknown, Not assayed or wild type, cell growth assay) PMID:9755189
- sam1 (S-adenosylmethionine synthetase): sam1-1 (amino_acid_mutation, Not assayed or wild type, cell growth assay) PMID:30240645; sam1-3 (amino_acid_mutation, Not assayed or wild type, cell growth assay) PMID:30240645
- cho2 (phosphatidylethanolamine N-methyltransferase Cho2): cho2-288 (unknown, Not assayed or wild type, cell growth assay) PMID:9755189; cho2-20 (unknown, Not assayed or wild type, cell growth assay) PMID:9755189; cho2-370 (unknown, Not assayed or wild type, cell growth assay) PMID:9755189; 4 more

Phenotype: growth auxotrophic for choline
Auxotrophy in which a cell is unable to synthesize choline, and therefore requires choline in the medium for vegetative cell growth.
Identifier: FYPO:0004555
Synonyms: choline auxotrophy; growth auxotrophic for choline during vegetative growth
Parent terms: is a auxotrophy
